Organism: Danio rerio
Source: ZFIN single-gene phenotypes, by affected structure or process
Aspect: molecular function

Genes whose perturbation gives this phenotype (1):
- mettl3: (decreased occurrence) mettl3<hzu103/+> ZDB-PUB-210401-12; (decreased occurrence) mettl3<hzu103/hzu103> ZDB-PUB-210401-12

Phenotype: mRNA m(6)A methyltransferase activity
Catalysis of the reaction: an adenosine in mRNA + S-adenosyl-L-methionine = an N(6)-methyladenosine in mRNA + H+ + S-adenosyl-L-homocysteine. This activity is the methylation of adenines in mRNA with the consensus sequence RRACH, where R is a purine, and H is C, A, or U.
Identifier: GO:0001734
Synonyms: mRNA (N6-adenosine)-methyltransferase activity
Parent terms: is a mRNA methyltransferase activity
